Highly expressed in iPSC foreskin
Mus musculus, miEAA, Cellular miRNAome Highly expressed mature

microRNAs (13):
mmu-miR-92a-3p, mmu-miR-302d-3p, mmu-miR-10a-5p, mmu-miR-191-5p, mmu-miR-21a-5p, mmu-miR-148a-3p, mmu-miR-302a-3p, mmu-miR-302b-3p, mmu-miR-99b-5p, mmu-miR-302a-5p, mmu-miR-22-3p, mmu-miR-26a-5p, mmu-miR-92b-3p
